# PSMA3-AS1

Organism: Homo sapiens
Source: Enrichr library lncHUB lncRNA Co-Expression
Set type: genes whose expression correlates most with the named gene across public RNA-seq samples
Resource: https://amp.pharm.mssm.edu/lnchub/

Genes (100):
ACIN1 AGAP4 AGAP5 AGAP6 ANKAR ANKRD36B ARGLU1 ARL17A ARL17B ATG16L2 ATXN3 BTAF1 C2orf92 C6orf163 CARD8 CARF CATSPER2 CCDC14 CCDC66 CCNL1 CCNT2 CENATAC CEP95 CLK1 CLK4
DDX17 DMTF1 DNAH1 DNHD1 FAM229A FNBP4 GNRH1 GOLGA6L4 HNRNPH1 INO80D INTS6L LENG8 LRRC37A LRRC37A2 LUC7L LUC7L3 MDM4 N4BP2L2 NCBP3 NEMF NKTR NPHP3 NPIPB11 NPIPB12 NPIPB13
NPIPB2 NPIPB3 NPIPB4 NPIPB5 NPIPB6 NPIPB8 NPIPB9 NR2C2 OGT PAN3 PAXBP1 PCF11 PNISR PNN PPWD1 RBM25 RBM33 RBM39 RBM5 RBM6 RGL4 RNPC3 RSRP1 SEC31B SENP7
SREK1 SRSF11 SRSF5 SRSF6 TIA1 TRIM52 TRMT13 TSSK3 TSSK4 TTC14 TTLL3 TUBGCP6 WDR27 ZMAT1 ZMYM6 ZNF141 ZNF224 ZNF26 ZNF280D ZNF354B ZNF493 ZNF546 ZNF700 ZNF891 ZRANB2
